Neuronal intranuclear inclusion disease
Homo sapiens, Orphanet rare diseases and associated genes

Neuronal intranuclear inclusion disease (NIID) is a very rare multisystem neurodegenerative disorder characterized by the presence of eosinophilic intranuclear inclusions in neuronal and glial cells, and neuronal loss.

Identifier: ORPHA:2289
Parent terms: is a Genetic neurodegenerative disease with dementia; is a Neurodegenerative disease with dementia

Associated genes (1):
- NOTCH2NLC (notch 2 N-terminal like C): disease-causing germline mutation(s), PMID:31178126
